GO term: short-chain fatty acyl-CoA dehydrogenase activity
Species: Xenopus tropicalis
Database: Gene Ontology annotations
Description: Catalysis of the reaction: a short-chain 2,3-saturated fatty acyl-CoA + H+ + oxidized [electron-transfer flavoprotein] = a short-chain (2E)-enoyl-CoA + reduced [electron-transfer flavoprotein]. A short-chain fatty acid has an aliphatic tail containing fewer than 6 carbons.
Identifier: GO:0016937
Synonyms: short-chain acyl CoA dehydrogenase; short-chain-acyl-CoA dehydrogenase activity
Parent terms: is a acyl-CoA dehydrogenase activity
Child terms with annotated genes: short-chain 2-methyl fatty acyl-CoA dehydrogenase activity (2); 3-methylbutanoyl-CoA dehydrogenase activity (1)
Aspect: molecular function
Evidence codes: IBA biological aspect of ancestor; IEA electronic annotation

Genes annotated directly (3):
- acads (acyl-CoA dehydrogenase short chain): enables, IEA; IBA
- acadsb (acyl-CoA dehydrogenase short/branched chain): enables, IEA
- ivd (isovaleryl-CoA dehydrogenase): enables, IEA

Further genes annotated to more specific terms (1):
acad8
